Organism: Homo sapiens
Source: ChIP-Atlas target genes
Method: ChIP-seq peaks within 5 kb of the transcription start site, averaged over public experiments; at most 1,000 genes are listed

Genes ranked by mean peak score (4):
- MAMDC2 (MAM domain containing 2)
- COL23A1 (collagen type XXIII alpha 1 chain)
- ISG15 (ISG15 ubiquitin like modifier)
- AGRN (agrin)

Factor: THAP4 (THAP domain containing 4)
